WM983B
Homo sapiens, Harmonizome dataset CCLE Cell Line Gene Expression Profiles

Human melanoma cell line. (BRENDA Tissue and Enzyme Source Ontology, BTO_0005042)

Set type: cell line
Association: gene-cell line associations by differential expression of gene across cell lines
Measurement: gene expression by microarray

High expression (258):
SUCLG2, TMF1, UBA3, THOC7, ATXN7, POLR3F, UBLCP1, EGR3, EOGT, ZCCHC9, DSPP, LOC100507419, PSMD6, DENND6A, CDH19, ESF1, CHCHD3, PRB1, CSN1S2AP, IFNGR2, SNRPB2, MAFF, BASP1-AS1, SECISBP2L, OR10H1,
LOC157273, TMTC2, PZP, USP8, SLC16A6, TMEM67, CIMIP6, SLC25A26, NGFR, PDE12, C20orf173, CFAP20DC, LOC100506999, TTC14, DIRAS1, SLITRK2, RNF125, NPPC, SOFU1, APOLD1, MGME1, GRIK1-AS1, TPPP2, C6orf118, USP53,
ZNF197, SLU7, TMC1, TMEM252, MATN1, CIMIP4, SLC39A12, TRPV4, A1BG-AS1, OLIG2, IHO1, LOC285000, FAM47B, ZCWPW2, RRM2, WWTR1-AS1, LPCAT2, SPRED1, GPR37L1, LINC00314, MPZ, LOC221122, SERTAD4, ZNF80, CBLIF,
FUBP3, SRFBP1, TRAV5, STAM2, GOLT1B, PLEKHB2, TEX13A, SMG7-AS1, EXOSC3, ENTHD1, SYNM, LOC100507506, FAM91A1, NMUR1, SHC4, CCN3, INS, LOC100506358, PIP4P2, AGK, SCT, SLC5A4, TSSK4, RNF20, UCN2,
BCAS3, RECQL, APRG1, DSN1, GPR26, PMP2, STGC3, FSHB, LOC100506790, ZPBP, CCL27, TEKT3, GZF1, TSLIG3B, EN2, ATOX1, ACSL3, CCDC185, FRMD4A, CHSY1, C14orf180, GARIN4, MCM8, CRP, LINC00326,
C1QTNF7, LINC01561, EVI5, IGHV2-5, VPS13D, LALBA, TAC4, KPNA2, TTF2, RPL23AP32, CYLC1, SLC4A9, PDZRN3, ZFYVE16, CIRBP-AS1, LINC00327, XTBD1, LILRB3, NFATC2, IMPA1, PRB3, GOT1L1, CENPQ, CYP4A11, OTP,
RHOQ, LHFPL2, LINC02915, KLF9, C1D, TMEM17, ANKRD40, H1-9P, LOC284379, CA8, LZTS1, LOC100294362, MUC7, CECR7, QRICH2, SPAG8, DNAJB7, LRAT, MNS1, FUT5, MYADML2, IGSF11-AS1, RTEL1-TNFRSF6B, FMN1, MTUS1,
FOXD3, TYRP1, FGF22, GAPDHS, LINC00518, KSR1, PDHA2, RPGR, CARMIL3, FNIP1, USP16, FANCB, PANK2, MOSMO, ARL13B, ARHGEF4, MGC16025, FXR1, NDUFAF5, BPIFA2, ATP6V1C1, TMEM201, MYL1, RAB8B, TRIM63,
OR4N4, TRPM1, PCDH11X, DEFB124, ZCCHC17, DEPDC7, SNORA72, XYLB, TMEM167A, LINC00102, ZACN, MAGI1-IT1, LOC100505978, HSPA1B, FLRT3, HSP90AA1, SPESP1, MMADHC, GALNT9, LINC01588, PRNP, EPB41L3, SNORA74A, DHRS7C, SLC25A32,
YWHAZ, BIN3, SORCS1, MIMS1, SKIC8, FAM170B, SERPIND1, ENPP7, CD300LF, COQ10B, KAT2B, RTCB, VWA3A, FAM238C, S100B, TEX47, PPP1R3F, TPMT, PPIL4, KIF20B, LRRC74A, ANKRD30B, SDC3, EBF3, CDKL5,
MTX3, CAPN3, MRGPRX1, SLC35F1, PHAX, FGD4, SLC25A47, SLC25A48

Low expression (324):
BCLAF3, OSBP, TMEM123, UBAP1, C9orf163, ZNF621, DCUN1D5, ATP5MG, DCAF12, BIRC2, KMT2A, CLP1, PATL1, ATXN7L3, LOC401317, BRSK1, HSD17B1, RBM41, SIDT2, GYS2, RNF115, CCDC120, FLNA, SLC25A39, CELF3,
ZNF687, BAG1, SLC1A6, ZCCHC12, FLJ22184, RPP25L, TIFAB, DPAGT1, CLEC16A, PIGO, TBC1D17, NAIF1, KATNIP, RPL28, GCC1, PIK3R2, FLOT2, AUH, PICALM, PCBP1-AS1, POLM, B3GALT4, ATXN8OS, GNB2, ZDHHC5,
PPP2R1A, ANAPC5, ACAD8, UMOD, TBC1D25, BCO2, LGI2, PI16, PRR14, CAPN6, YY1AP1, MED19, INPP5J, NOXA1, LTA4H, ZNF384, MSR1, METTL22, ZNF526, CENATAC, IGFALS, FNDC5, SCAP, HMBS, HNRNPCL1,
IFT46, CREB3, STPG3, ZNF646, APTX, LOC644794, ERVK13-1, TMEM151A, SPPL2B, PRKAB1, SIRPB1, MMACHC, SIK3, TRAF6, XPO6, PLEKHJ1, KMT5C, ACTR1B, TMX2, HAP1, DEDD, NIT1, OR8D2, PYCR2, HINFP,
PIP5K1A, FKBP8, ASB5, COX6B1, SIMC1, PSKH1, UPF1, CDC37L1, BCAT2, UFC1, TOR3A, AGXT, ZNF202, DEXI, VPS29, SNRNP70, PPP1R35, HIKESHI, PGAP3, MED24, CLTA, TMEM126B, TMEM143, PEX19, SH2B1,
SLC38A1, SCRN2, BBC3, TINF2, PCDH8, RNF123, LOC100507424, PIAS3, NIPAL4, UBE2R2, NDUFA9, RNF26, AFAP1-AS1, KHDC3L, MEGF8, ZNF219, FBXW9, APLP2, DAGLB, MISP, ITIH6, PCSK4, SLC6A13, ZNF496, RNF10,
VSTM2L, WDR83OS, LTK, FBP1, HDAC7, PSG3, CFAP68, CHID1, AKAP8L, SIN3B, RNF40, PEX11B, DGCR5, DDX19A, WDR59, OR8G2P, PHKB, CYB5A, SLC12A9, DDX23, SIRT3, FAM3A, ECI1, LOC93622, LINC00615,
RASAL3, PRRG2, NACC1, GBA2, EZR, POLDIP2, SETDB1, ZNF75D, ACACA, VEZT, SLC49A3, FBXO9, EI24, CKMT2, SIX5, RNF214, SYPL2, E4F1, AP2B1, FANCG, HID1, PTOV1, PAFAH1B2, ZEB1-AS1, PCSK7,
GDPD3, GMPR2, VPS25, ENSA, ZNF667, DLAT, U2AF1L4, HINT2, APH1A, UBTF, NLRX1, ARF1, RAB3IP, PPP5C, USP21, COP1, OCEL1, IDH3G, ADAR, PPP1R12B, ATOH7, TMEM216, CDRT15L2, EMD, HACL2,
MAPK14, PIP4K2B, ZBTB7B, AK7, CA5B, HDGF, GSX2, THYN1, MBTPS1, PRUNE1, PTPRN, LORICRIN, TYW1, BGN, NDUFA3, PORCN, FAM120B, CELF4, CES4A, GLIS3-AS1, VCP, OCIAD2, ZNF81, HEXD, NIPAL2,
GCM1, COQ9, CIDEB, UBE4A, RGS18, IRS4, DNASE1, ULK1, EFNA3, CCNT1, WNT10B, FBXL14, SYMPK, ADCK1, HDHD3, ACTL9, NXPH3, ERAL1, LINC01465, RPRM, CYP2A7, PRKD2, ATP13A1, SALL3, TAFAZZIN,
AKT2, ZNF324, ARCN1, UBE2D4, CHTOP, ZNF263, HDAC6, BHLHE23, NPFFR1, PRDM6, BLTP2, CLCA3P, SLC22A31, CACNA1C, MGMT, OXA1L, TMEM248, MBD3, ARAF, BCL7B, SERPINB3, IFI27L2, MTMR1, PPP1R1B, GLYR1,
TMEM129, ZNF446, GSK3A, EIF2AK1, PLD3, FCSK, SDR39U1, ZNF48, TIMM8B, ZSCAN32, NUP133, MLST8, PARD6A, TRIAP1, ANAPC7, DRD4, TM7SF2, FLAD1, PRPSAP1, ITFG2, PPOX, SUPT6H, ZNF574, ZNF84
